Organism: Bos taurus
Source: Gene Ontology annotations
Aspect: biological process
Evidence codes: IEA electronic annotation

Genes annotated directly (1):
- PPARG (peroxisome proliferator activated receptor gamma): involved in, IEA

Further genes annotated to more specific terms (68):
APOE ABCB4 SPP1 LPL AVPR1B ADIPOQ ANGPTL4 SCP2 KCNK9 ZC3H12A LIPG CRHR1 TTC39B TNFSF11 APOC2 NR1H3 AKT1 GH1 ABCA12 TTC39D SAR1B EPRS1 THBS1 NUS1 CRY1
ARV1 ZNF579 LPCAT3 APOB NAXE ABCA3 GDF9 ABCA2 CYP19A1 PLIN5 GALR1 NR1H2 C3 IRS2 NMB SREBF2 PRELID1 OSBPL6 GPS2 TMEM97 PLA2R1 TNFRSF11A APOA4 LAMTOR1 ABCA5
SHH APOA2 APOA1 CSN1S1 SURF4 NKX3-1 SIRT1 PTCH1 EEPD1 SCARB1 SYK ABCA13 IKBKE EHD1 CRY2 REPIN1 MAPK3 PLIN2

GO term: regulation of lipid localization
Any process that modulates the frequency, rate or extent of lipid localization.
Identifier: GO:1905952
Synonyms: regulation of lipid localisation
Parent terms: is a regulation of localization
Regulates: regulates lipid localization
Child terms with annotated genes: regulation of lipid transport (59); negative regulation of lipid localization (14); positive regulation of lipid localization (39)
